Set: regulation of thymocyte apoptotic process
Species: Homo sapiens
Database: Harmonizome dataset GO Biological Process Annotations 2025
Description: Any process that modulates the occurrence or rate of thymocyte death by apoptotic process. (Gene Ontology, GO_0070243)
Link: http://amigo.geneontology.org/amigo/term/GO:0070243
Set type: biological process
Association: gene-biological process associations from curated gene annotations
Measurement: association by literature curation

Genes (8):
TP53, ADAM8, PTCRA, BMP4, BBC3, JAK3, ZC3H8, RORC
